# Necrotic enteritis

Organism: Homo sapiens
Source: DisGeNET, all sources
Class: Disease or Syndrome

Score below 0.1, mostly text-mined (13):
- CPB2 (carboxypeptidase B2)
- CLDN7 (claudin 7)
- CBLIF (cobalamin binding intrinsic factor)
- HSPA4 (heat shock protein family A (Hsp70) member 4)
- IFNG (interferon gamma)
- CXCL8 (C-X-C motif chemokine ligand 8)
- MUC2 (mucin 2, oligomeric mucus/gel-forming)
- MYD88 (MYD88 innate immune signal transduction adaptor)
- SKP1 (S-phase kinase associated protein 1)
- CLDN1 (claudin 1)
- TTLL5 (tubulin tyrosine ligase like 5)
- JAM2 (junctional adhesion molecule 2)
- MIR10A (microRNA 10a)

UMLS: C0267454
